Glutathione S-transferase P (GSTP1)
Therapeutic Target Database, clinical trial target

Gene: GSTP1
Synonyms: GSTP11; GSTP1-1; GST3; GST classpi; GST class-pi; FAEES3
Class: Alkyl aryl transferase
EC number: EC 2.5.1.18
Function: Regulates negatively CDK5 activity via p25/p35 translocation to prevent neurodegeneration. Conjugation of reduced glutathione to a wide number of exogenous and endogenous hydrophobic electrophiles.

Drugs by highest clinical status
Phase 3: Canfosfamide (modulator)
Phase 2: Ezatiostat (modulator)
